regulation of protein localization to plasma membrane
Caenorhabditis elegans, Gene Ontology annotations

Any process that modulates the frequency, rate or extent of protein localization to plasma membrane.

Identifier: GO:1903076
Synonyms: regulation of protein localization in plasma membrane
Parent terms: is a regulation of protein localization to cell periphery; is a regulation of protein localization to membrane
Regulates: regulates protein localization to plasma membrane
Child terms with annotated genes: regulation of Golgi to plasma membrane protein transport (1); negative regulation of protein localization to plasma membrane (1); positive regulation of protein localization to plasma membrane (6); regulation of endosome to plasma membrane protein transport (3)
Aspect: biological process
Evidence codes: IBA biological aspect of ancestor

Genes annotated directly (1):
- unc-43 (Calcium/calmodulin-dependent protein kinase II association-domain domain-containing protein;Calcium/calmodulin-dependent protein kinase type II): involved in, IBA

Further genes annotated to more specific terms (8):
cnt-1 cbd-1 F19C7.8 egg-2 egg-1 arf-6 ath-1 F41H10.4
